Organism: Mus musculus
Source: miEAA, NPInter mature

microRNAs (22):
mmu-miR-21a-3p, mmu-miR-6341, mmu-miR-301b-3p, mmu-miR-455-3p, mmu-miR-324-3p, mmu-miR-301a-3p, mmu-miR-721, mmu-miR-130a-3p, mmu-miR-141-3p, mmu-miR-759, mmu-miR-485-3p, mmu-miR-130c, mmu-miR-19b-3p, mmu-miR-693-3p, mmu-miR-450a-5p, mmu-miR-452-3p, mmu-miR-6389, mmu-miR-19a-3p, mmu-miR-450b-3p, mmu-miR-200a-3p, mmu-miR-130b-3p, mmu-miR-3099-3p

microRNA set: Rnf145
